Relations of Homo sapiens RABGAP1L in MSigDB transcription factor motif sets, through Pathway Commons

RABGAP1L has its expression controlled by CBFA2T2; CBFA2T3; CEBPA; FOXF2; HNF1A; JUN; LEF1; NFE2; RUNX1; SP1; ZEB1.